Organism: Mus musculus
Source: Gene Ontology annotations
Aspect: cellular component
Evidence codes: IEA electronic annotation; ISO sequence orthology

Genes annotated directly (3):
- Rpp14 (ribonuclease P 14 subunit): part of, IEA
- Hsd17b10 (hydroxysteroid (17-beta) dehydrogenase 10): part of, ISO
- Rpp21 (ribonuclease P 21 subunit): part of, IEA

Genes annotated directly: part of, IEA; ISO (4):
Tsn, Trmt10c, Tsnax, Elac2

Further genes annotated to more specific terms (54):
Ago1, Ago2, Ago3, Ago4, Clp1, Dgcr8, Dhx9, Dicer1, Drosha, Gm22811, Gm22902, Gm23916, Gm23984, Gm24687, Gm24885, Gm24943, Gm25043, Gm25661, Gm25694, Gm25863, Gm26174, Gm26351, Gm26464, Las1l, Mdn1,
Mir27a, Mir28a, Nol9, Pelp1, Pop1, Pop4, Pop5, Pop7, Prkra, Prorp, Rmp24, Rmp64, Rmrp, Rpp25, Rpp25l, Rpp30, Rpp38, Rpp40, Rpph1, Rprl2, Rprl3, Senp3, Tarbp2, Tex10, Tsen15,
Tsen2, Tsen34, Tsen54, Wdr18

GO term: endoribonuclease complex
A protein complex which is capable of endoribonuclease activity.
Identifier: GO:1902555
Parent terms: is a endonuclease complex
Child terms with annotated genes: ribonuclease MRP complex (13); tRNA-intron endonuclease complex (5); ribonuclease P complex (30); RISC-loading complex (10); Las1 complex (1); rixosome complex (7); ribonuclease III complex (2)
